Organism: Danio rerio
Source: ZFIN single-gene phenotypes, by affected structure or process
Aspect: biological process

Genes whose perturbation gives this phenotype (2):
- trim33 (tripartite motif containing 33): (decreased process quality) trim33<t30813/t30813> (TU) ZDB-PUB-170721-7; (decreased process quality) trim33<t30813/t30813>; zdf11Tg ZDB-PUB-170721-7; (decreased rate) trim33<t30813/t30813>; zdf11Tg ZDB-PUB-170721-7; 2 more
- tnfaip3 (tumor necrosis factor, alpha-induced protein 3): (increased linear velocity) tnfaip3<dgi4/+>; vcc7Tg ZDB-PUB-201120-49; (increased rate) tnfaip3<dgi4/+>; vcc7Tg ZDB-PUB-201120-49

Further genes annotated to more specific terms (4):
csf1ra, snapc1b, p2rx7, il1b

Phenotype: macrophage migration
The orderly movement of a macrophage from one site to another.
Identifier: GO:1905517
Parent terms: is a mononuclear cell migration; is a myeloid leukocyte migration
Child terms with annotated genes: macrophage chemotaxis (4)
